# Colitis

Organism: Homo sapiens
Source: DisGeNET, all sources
Class: Disease or Syndrome

Score 0.3 or more (27):
- IL1B (interleukin 1 beta)
- IL10 (interleukin 10)
- IL17A (interleukin 17A)
- PTGS2 (prostaglandin-endoperoxide synthase 2)
- HMOX1 (heme oxygenase 1)
- RELA (RELA proto-oncogene, NF-kB subunit)
- NOS2 (nitric oxide synthase 2)
- MIF (macrophage migration inhibitory factor)
- AHR (aryl hydrocarbon receptor)
- IFNG (interferon gamma)
- IL6 (interleukin 6)
- MPO (myeloperoxidase)
- TNF (tumor necrosis factor)
- IL4 (interleukin 4)
- GCG (glucagon)
- SIRT1 (sirtuin 1)
- IGF1 (insulin like growth factor 1)
- ADAM17 (ADAM metallopeptidase domain 17)
- MADCAM1 (mucosal vascular addressin cell adhesion molecule 1)
- NAMPT (nicotinamide phosphoribosyltransferase)
- ALOX5 (arachidonate 5-lipoxygenase)
- TIMP3 (TIMP metallopeptidase inhibitor 3)
- SRC (SRC proto-oncogene, non-receptor tyrosine kinase)
- TLR4 (toll like receptor 4)
- TST (thiosulfate sulfurtransferase)
- GHRL (ghrelin and obestatin prepropeptide)
- NOD2 (nucleotide binding oligomerization domain containing 2)

Score 0.1 to 0.3 (87):
TAC1 MUC2 CCL2 ADIPOQ CD40 ESR2 SELL VCAM1 CRHR2 KDR MSH2 TACR1 TLR3 APLN ADRB3 ARRB1 CAT HP IKBKB CXCR2 NOS3 SELP ICOS RETN UCN2
ANXA1 ATP5F1D BMP6 CCKBR CHUK CCR1 ICAM1 LCT NTRK1 NTRK2 SI TACR2 TFF1 UCN FGF19 PPARGC1A HAVCR1 FOXP3 TGFB1 XIAP FAS HPS1 FERMT1 GPIHBP1 NR0B1
FASLG CASP10 LRBA CTLA4 CTNNB1 GABPA HIF1A IL2 CIITA MMP9 MPZ NCF4 NFE2L2 ABCB1 PMP22 POLA1 PPARG PRKCD RAG1 RAG2 RFX5 RFXAP SKIC2 STAT3 TLR2
ZAP70 RFXANK SKIC3 RASGRP1 CHEK2 ACAD8 IL22 IL23A BACH2 IL33 NLRP3 CARMIL2

Score below 0.1, mostly text-mined (1021):
CXCL8, SMAD7, VDR, NR1I2, CARD9, IL9, P2RX7, PIK3CD, TNFSF15, ARSA, COL2A1, HMGB1, MT-CO2, STAT1, CD274, IL21, OCLN, MTCO2P12, CSF3, IL10RA, IL18, MYD88, PDCD1, PIK3CG, MAPK1,
PTPN11, SLC15A1, STAT6, TP53, VEGFA, IL37, MIR155, ACE, EGFR, GH1, GPX2, HLA-DRB1, IL2RA, ISG20, LCN2, PIK3CA, PIK3CB, REN, SDC1, SYT1, TRBV20OR9-2, TFF3, TRPV1, CLDN2, PTPN22,
ATG16L1, GORASP1, WNK1, IL23R, MIR21, MIR31, AKT1, CASP3, ENTPD1, MAPK14, MTOR, GPT, IFNA1, IFNA13, IL1A, IL13, PTEN, PTPN2, TNFRSF1B, VIP, CXCR4, RIPK1, CLDN1, CCR9, FGL2,
RIPK3, TBC1D9, NOX1, IL19, TREM1, MYDGF, NLRX1, ZBP1, NLRP12, NLRP6, NCF1, ACTB, STS, BCL2, CASP1, CBFA2T3, CD1D, CD14, CHGA, CLDN7, CRK, CTF1, CUX1, CX3CR1, DECR1,
EGF, ELANE, EPO, ERBB4, F2RL1, FAAH, GPR4, GPR35, CXCL1, IL1RN, IL7, IL15, ILK, ITGAX, KRT8, SMAD4, MEFV, NFATC2, NTS, REG3A, PHB1, MAPK8, S100A9, SAA2, SOD1,
SPP1, TLR5, TNFSF4, TXN, WAS, AIMP2, VNN1, GRAP2, AHSA1, MALT1, POPDC1, PANX1, RNF19A, POLDIP2, PYCARD, IL17D, HAMP, TSLP, IL17F, BATF2, RBM45, IL27, MIR146A, CCR2, ADM,
PARP1, AGER, AGT, AGTR1, ALB, ALOX15, ANGPT1, APOA4, AREG, ATF3, BCL3, PRDM1, CALCA, CALR, RUNX2, CEACAM5, CHI3L1, CLCN2, CCR5, CNR2, COL11A2, CORT, MAP3K8, CRHR1, CSF2,
CYBB, DEFA1, DEFB4A, DMBT1, DPP4, TSC22D3, GPR183, EZH2, F2R, FOXO3, GATA3, CXCR3, FFAR2, GPX1, GUCA2A, GUCY2C, GUSB, HGF, HNF4A, IL4R, IL5, IL10RB, IL16, CXCL10, INPP5D,
IRF1, IRF4, IRF5, ITGAE, ITGAM, JAK3, KLKB1, KRAS, RPSA, LEP, LGALS3, SMAD3, MAP3K5, MLN, MMP13, MT-CO1, MUC1, CEACAM6, NFKB2, NGF, NTSR1, PAEP, SERPINE1, PKM, PLA2G4A,
PPARA, PRKAA1, PRKAA2, PRKAB1, MAPK9, PROS1, RELN, PSMD7, PTGDS, PTGS1, RNF5, RPS6KA3, S100A4, S100A8, S100A12, S100B, SAA1, CCL5, CCL8, CCL11, CCL20, CCL25, SETMAR, SLC3A2, SLC9A1,
SLC9A3, SMPD1, SIGLEC1, ST14, STAT5B, STK11, SYK, TEK, TH, THBS1, TIMP1, TM7SF2, TNFAIP6, CRISP2, TRAF6, XBP1, XPNPEP1, LAP, SLC7A5, GPR65, TP63, TNFRSF25, TNFSF14, SOCS2, SPHK1,
SGPL1, SOCS3, ARHGEF2, MSC, KLF4, NHERF1, HDAC6, RABEPK, LANCL1, NOD1, FST, BATF, IFI44, POSTN, EBNA1BP2, STK38, PDAP1, NLRP1, LPIN1, MACF1, BBC3, HPGDS, RABGEF1, SETD2, DUOX2,
NOX4, ADIPOR1, TLR7, TNFRSF12A, SIRT6, TLR9, EGLN1, ANO1, FBXW7, GIMAP5, LAPTM4B, MUC13, AICDA, MRTFA, TRPV4, CLEC7A, FNDC4, TRPM8, RHBDF2, SPZ1, RETNLB, EGLN2, EGLN3, IL22RA2, LRRK2,
NRG4, GPBAR1, MLKL, TMEM201, PRSS55, CERS6, ARMH1, RTL1, MIR132, MIR19A, MIR223, MIR29A, MIR429, DEFB4B, RAB4B-EGLN2, PGR-AS1, LINC02210-CRHR1, PERCC1, LINC02605, H3P28, ACAT1, ACP1, ACP3, ADA, ADORA3,
AGTR2, ALOX12, ALPL, ALPG, BIN1, ANK1, ANXA5, BIRC3, APP, KLK3, AQP9, TRIM23, ARRB2, ASAH1, ASCL2, ATF4, ATM, B2M, BACH1, BAG1, ADGRB1, CCND1, BDNF, BID, BMI1,
BMP7, BPI, BRCA1, BRAF, BSG, KLF5, BTG1, BTK, TSPO, C5, C5AR1, TMEM258, CA2, SLC25A20, CALML3, CAMK4, CAMP, CAPN2, CAST, CASP8, CASR, RUNX3, CD28, TNFRSF8, TNFSF8,
CD40LG, CD44, CD59, CD69, CDC42, CDH11, CDH17, CDK9, CD52, CDX2, CEBPB, CEBPD, CFTR, CHRM3, CHRNA4, CCR3, CCR6, LTB4R, CMM, COMP, CORD1, CLDN4, CLDN3, CPT1B, CRH,
CRX, CRYAB, CRYGD, CSF1, CSF1R, CSF3R, CSPG4, CST3, CTAA1, CTSS, CYLD, CYP4B1, CYP27B1, DAB2, CD55, DAPK1, DCC, DDC, DDX3X, DHX9, DEFB1, NQO1, DNMT1, SLC26A3, ATN1,
DSC1, DSC2, DSC3, DSG2, DUSP1, DUSP2, DUSP6, EDNRA, EFNA5, MEGF8, ELF3, ELK3, ELK4, EPAS1, EPHB1, EPHB2, NR2F6, ERCC4, ERN1, ETS2, F3, F5, F9, PTK2B, FBN1,
FDPS, FES, FGF2, FGF7, FOXE1, FLT1, FLT4, FN1, FOS, FOSB, FPR1, FPR2, NR5A2, FTH1, FUT3, LRRC32, GART, GAS6, GLI1, GNAI1, GNAI2, GNAI3, CCR10, GPR15, GPER1,
FFAR1, GRN, NR3C1, CXCL3, GSTA4, GSTM1, GSTP1, GSTT1, GUCA2B, H2AX, HCRT, HDAC2, HLA-B, HLA-DQB1, NR4A1, HPGD, HPRT1, AGFG1, HSPA4, HSPB1, HSP90AA1, HSPD1, HTR7, IBD2, IRF8,
IDH2, IFNAR1, IFNGR1, IFNGR2, IGF1R, IGFBP3, RBPJ, IL1R1, IL6ST, CXCR1, IL9R, IL11, IL13RA2, IDO1, IRAK1, ITGA1, ITGB1, ITIH1, ITIH2, ITIH3, JARID2, JUN, JUNB, JUND, KIT,
KNG1, LGALS1, LGALS2, LIMK2, LMNA, LNPEP, LPA, LTA, LTB, LTBR, LYZ, MARCKS, SMAD5, MAFD1, MAP6, MAT1A, MBL2, RAB8A, MEP1A, MGMT, MGP, CXCL9, MLH1, FOXO4, MMP2,
MMP7, MMP10, MMP14, MMP19, MRC1, MT2A, MTHFR, MTNR1B, RNR2, MYH2, MYLK, MYO1D, MYO9B, NFIL3, NFKB1, NFKBIA, GNE, NOTCH1, NRGN, NT5E, OAS3, ODC1, OPA1, OSM, P2RX5,
PEBP1, PRDX1, PAK1, PAK2, CNTN3, PC, PDC, PDE4B, ENPP2, PDZK1, PEPD, PGGT1B, PHEX, PI3, SERPINB6, PIGR, PIM1, PIK3R1, PLA2G1B, PLAG1, PLAU, PLCG1, PLD1, PLD2, PLP1,
PON1, PPARD, PPP1R8, PTPA, PPP3R1, PRKCI, MAPK3, MAP2K7, PRSS8, PRTN3, PSAP, PSMB8, PSMB9, PSMD10, PTAFR, PTBP1, PTPRH, PTPRS, PTS, PYCR1, RAC1, RAP1A, RARRES2, PLAAT4, RASA1,
RBM3, REG1A, UPF1, RET, TRIM27, RORA, RORC, RP9, RPGR, RPS6KB1, RPS19, S100A1, S100A10, CCL7, CCL21, CCL22, CXCL5, SDC2, SDC4, CXCL12, SELPLG, SELENOP, SFRP1, SFRP2, SFTPD,
SGK1, PMEL, SLC6A2, SLC9A2, SLPI, SMARCA4, SNCA, SOD2, SOS1, SOX2, SOX12, SPARC, SPINK1, RO60, STAT5A, MAP3K7, TAT, ZEB1, TERC, TFAM, TFF2, TFRC, THY1, CLDN5, TNFAIP3,
TNFRSF1A, NR2C2, TRAF3, TRAF5, TTR, TWIST1, TNFRSF4, TYROBP, EZR, VIPR1, WARS1, YWHAZ, ZFP36, PCGF2, ZNF148, IFRD2, CSRP3, NCOA3, NAA10, PLA2G6, PLA2G10, STK24, PPM1D, IKBKG, PIR,
SOCS1, BECN1, HYAL2, MBTPS1, TNFSF10, RIPK2, TNFRSF18, IL36R, IL18R1, NRP1, CCN4, HDAC3, ASAP2, IER3, FUBP1, BCL10, TRPA1, CH25H, GPRC5A, CLDN8, USP8, RGN, CBFA2T2, SCAF11, SLC33A1,
HACD1, DCLK1, IL32, CRLF1, MAPKAPK2, CD83, GLP2R, EFTUD2, LONP1, KL, CD101, CYP7B1, NTN1, GSTO1, LY86, ATG5, NPEPPS, VPS4B, PTGES, CLOCK, PRDX6, KDM4A, SEMA3E, DCAF1, SART3,
RNF40, GIT2, ELMO1, SRA1, INSL5, LRPPRC, TRAP1, OPTN, EBI3, CHST4, TNK2, PSME3, KLRG1, GDF11, RAMP1, ZMPSTE24, PRSS16, APC2, TLR6, NDRG1, IFITM3, YAP1, PRMT5, CAP1, PRDX4,
SORBS1, OGA, NFAT5, IQGAP2, HSPH1, MRPS30, PAPOLA, RAB32, EMILIN1, PTPRT, FSTL1, IRAK3, AKAP13, DUSP10, B4GALT7, TUSC2, MMRN1, ATF6, TPX2, SMG1, MPRIP, ACSBG1, MLC1, PACS2, SATB2,
WDR7, SYNE1, CRTC1, COTL1, SIRT5, BRD4, SMUG1, RIGI, PPP1R15A, IL17RA, TFIP11, TNFAIP8, KLK5, TPSG1, SND1, FOXP1, PDCD4, HTRA2, UHRF1, SNX10, CERS2, PSAT1, PILRA, IBD3, IL21R,
ASAP1, F11R, IBD5, EXOSC3, GAL, METTL9, LEF1, HSPA14, CLDN18, ERGIC2, SLC15A3, TLR8, CRNKL1, CHST15, COMMD10, ISYNA1, CHMP5, VTA1, TRIM33, ERAP1, TBC1D24, TERF2IP, TOLLIP, PIMREG, SMOX,
CLQTL1, CRLS1, TET2, ESRP1, CT55, BANP, SLC52A1, MTPAP, ASAP3, SELENOS, ASH1L, BTNL2, CTNNBL1, METTL3, LTB4R2, CCL28, LGALS14, CD177, ZMIZ1, SHROOM4, TAOK1, SEMA6A, CWC22, PRX, NLRC4,
SCAF1, IL22RA1, C19orf33, LRRC4, IFIH1, ROBO3, ABCG5, ARHGEF28, DCLRE1C, WDR13, CERK, IL25, CUEDC2, ATG9A, MMP28, TNIP2, CYBC1, VTCN1, STEAP4, ASRGL1, ALPK1, SLC44A4, NDFIP1, SGPP1, REG4,
ASCC2, CIAO2A, RPAIN, IL38, KDM2B, HAVCR2, RSPO3, MFSD2A, ADO, SHANK3, MYLK2, HPS4, MYLK3, G6PC3, ORMDL3, AZIN2, CYGB, PGLYRP3, LRG1, SPIC, MTFMT, CEACAM20, REG3G, SGPP2, GALM,
FAM3D, SCLT1, SLCO6A1, ASZ1, GAB3, MUC17, TRPM6, LAYN, C1orf52, PTPRVP, COMMD1, PLB1, ASPRV1, CCDC80, LINGO2, TMPRSS6, SGMS2, DDX53, ADAMTS18, UNC5B, SPESP1, HCA1, IFNL2, H19, NEAT1,
CCDC88B, OR10A4, RSPO1, CLEC4D, HCAR2, FFAR4, GADL1, RSPO2, IRGM, GSTK1, DUOXA2, MIRLET7B, MIR106A, MIR122, MIR125A, MIR126, MIR139, MIR141, MIR142, MIR148A, MIR150, MIR15A, MIR19B1, MIR200B, MIR200C,
MIR204, MIR206, MIR210, MIR214, MIR22, MIR221, MIR222, MIR301A, MIR148B, MIR369, MIR449A, HNP1, CRNDE, LYPD8, MSMP, MIR650, DEFA1B, POTEF, MIR665, MIR543, PSC

UMLS: C0009319
